# Skin Endocrine Disorder

Organism: Homo sapiens
Source: Harmonizome dataset DisGeNET Gene-Disease Associations
Set type: disease
Association: gene-disease associations curated from genetic association studies
Measurement: genetic association by data aggregation from genome-wide association and other genetic association studies

Genes (31):
ACKR3, ADRA1A, ADRA2B, BRS3, CCND1, CHGA, CXCR6, EDNRA, ERG, ESR2, FZD4, GNAS, GPR151, GPR42, GPRC6A, GYPE, HSP90AA1, LGR6, LPAR2, LPAR3, MEN1, MRGPRX1, MRGPRX3, MRGPRX4, MT-CO2,
NF1, OXER1, PTGS2, SERPINE1, SPINK1, SSTR4

Link: https://www.disgenet.org/browser/0/1/0/C0553665
